GO term: voltage-gated proton channel activity
Species: Bos taurus
Database: Gene Ontology annotations
Description: Enables the transmembrane transfer of a proton by a voltage-gated channel. A voltage-gated channel is a channel whose open state is dependent on the voltage across the membrane in which it is embedded.
Identifier: GO:0030171
Synonyms: voltage gated proton channel activity; voltage-dependent proton channel activity
Parent terms: is a proton channel activity; is a voltage-gated monoatomic cation channel activity
Aspect: molecular function
Evidence codes: IBA biological aspect of ancestor; IEA electronic annotation; ISS sequence or structural similarity

Genes annotated directly (1):
- HVCN1 (hydrogen voltage gated channel 1): enables, IEA; IBA

Shown not to apply (1):
- CYBB (cytochrome b-245 beta chain): enables, ISS
